Organism: Danio rerio
Source: ZFIN single-gene phenotypes, by affected structure or process
Aspect: biological process

Genes whose perturbation gives this phenotype (1):
- cobll1a (cordon-bleu WH2 repeat protein like 1a): (decreased process quality) cobll1a<hn17/hn17> (TU) ZDB-PUB-240503-14

Further genes annotated to more specific terms (2):
mttp, porcn

Phenotype: lipoprotein metabolic process
The chemical reactions and pathways involving any conjugated, water-soluble protein in which the covalently attached nonprotein group consists of a lipid or lipids.
Identifier: GO:0042157
Synonyms: lipoprotein metabolism
Parent terms: is a protein metabolic process
Child terms with annotated genes: lipoprotein biosynthetic process (2)
